Organism: Homo sapiens
Source: ScType database
Tissue: Placenta

Expressed markers (15):
- CCK (cholecystokinin)
- CGB3 (chorionic gonadotropin subunit beta 3)
- CRH (corticotropin releasing hormone)
- CSH2 (chorionic somatomammotropin hormone 2)
- GH2 (growth hormone 2)
- INHBA (inhibin subunit beta A)
- KISS1 (KiSS-1 metastasis suppressor)
- NCF4-AS1 (NCF4 antisense RNA 1)
- PSG1 (pregnancy specific beta-1-glycoprotein 1)
- PSG4 (pregnancy specific beta-1-glycoprotein 4)
- PSG6 (pregnancy specific beta-1-glycoprotein 6)
- PSG8 (pregnancy specific beta-1-glycoprotein 8)
- PSG9 (pregnancy specific beta-1-glycoprotein 9)
- RP11-76E12.1
- TREML3P (triggering receptor expressed on myeloid cells like 3, pseudogene)

Cell type: Trophoblast giant cells, Placenta
